GOMF_POTASSIUM_CHANNEL_REGULATOR_ACTIVITY
Mus musculus, MSigDB 2026.2.Mm, GO molecular function

potassium channel regulator activity

Exact source: GO:0015459

Members (72):
Ensa Kcnmb2 Wnk4 Kcnk2 Kcne5 Kcnip2 Kcnip1 Wnk1 Kcnip4 Prkaca Sumo1 Lrrc55 Pias3 Kcnb1 Wnk3 Kcne4 Cav1 Akt1 Akap9 Adrb2 Abcc9 Slc5a3 Ank2 Dlg1 Flna
Lrrc38 Kcng4 Kcnmb1 Kcne3 Amigo1 Kcnmb4 Kcng3 Kcnf1 Dpp6 Kcnab3 Kcne1 Nedd4 Sgk3 Kcns2 Stk39 Kcnab1 Kcnmb3 Cav3 Gng2 Prkacb Kcnip3 Kcnv1 Sgk1 Lrrc26 Sgk2
Ywhae Kcns1 Wnk2 Kcnv2 Oxsr1 Prkcz Dpp10 Wwp2 Lrrc52 Kcng2 Kcns3 Kcng1 Kcne2 Arpp19 Nedd4l Fxyd5 Gnb1 Fhl1 Kcnb2 Gnao1 Kcna5 Kcnab2
